Disease: IGSF1 deficiency syndrome
Species: Homo sapiens
Database: Alliance of Genome Resources disease annotations
Description: A syndrome characterized by hypothyroidism that is present at birth, delayed testosterone increase in puberty, and testicular enlargement in adulthood that has material basis in mutation of the IGSF1 gene on chromosome Xq26.
Identifier: DOID:0111140
Synonyms: central hypothyroidism and testicular enlargement; central hypothyroidism with testicular enlargement; CHTE; IGSF1-RELATED CONDITION; X-linked central congenital hypothyroidism with late-onset macroorchidism; X-linked central congenital hypothyroidism with late-onset testicular enlargement
Parent terms: is a X-linked recessive disease; is a hypothyroidism; is a testicular disease
Evidence codes: IAGP association of genotype and phenotype; IEA electronic annotation

Associated genes (1):
- IGSF1 (immunoglobulin superfamily member 1): implicated via orthology, IEA based on Igsf1 (Mmu) | implicated, IAGP
